Organism: Homo sapiens
Source: miEAA, NPInter precursor

microRNAs (2):
hsa-mir-29c, hsa-mir-98

microRNA set: UBE2T
